GO0046850 regulation of bone remodeling
Mus musculus, miEAA, miRWalk GO mature

microRNAs (8):
- mmu-miR-181a-5p
- mmu-miR-1a-3p
- mmu-miR-206-3p
- mmu-miR-297a-5p
- mmu-miR-324-3p
- mmu-miR-362-5p
- mmu-miR-425-5p
- mmu-miR-7b-5p
